# presynaptic membrane

Organism: Homo sapiens
Source: SynGO expert annotations, shown on human orthologs

Genes annotated directly (16):
- ATP2B1 (ATPase plasma membrane Ca2+ transporting 1): (Intact tissue, Antibody, Electron Microscopy) PMID 19233278
- NAPEPLD (N-acyl phosphatidylethanolamine phospholipase D): (Intact tissue, Antibody, Electron Microscopy) PMID 24346263
- KCTD8 (potassium channel tetramerization domain containing 8): (Intact tissue, Antibody, Electron Microscopy) PMID 33913808
- CTNNB1 (catenin beta 1): (Intact tissue, Antibody, Electron Microscopy) PMID 8909549
- PRRT2 (proline rich transmembrane protein 2): (Intact tissue, Cultured neurons, Antibody, Electron Microscopy, Confocal, Western blot) PMID 29056747
- SEPTIN7 (septin 7): (Intact tissue, Antibody, Electron Microscopy) PMID 11064363
- ATP2B2 (ATPase plasma membrane Ca2+ transporting 2): (Intact tissue, Antibody, Electron Microscopy) PMID 19233278
- PPFIA2 (PPFI scaffold protein A2): (Cultured neurons, Antibody, Electron Microscopy) PMID 11931740
- GNAO1 (G protein subunit alpha o1): (Intact tissue, Antibody, Electron Microscopy) PMID 34248508
- SNPH (syntaphilin): (Intact tissue, Antibody, Electron Microscopy, Western blot) PMID 12941459
- KCTD16 (potassium channel tetramerization domain containing 16): (Intact tissue, Antibody, Electron Microscopy) PMID 20400944
- RGS7 (regulator of G protein signaling 7): (Intact tissue, Antibody, Electron Microscopy) PMID 23804514
- RGS9 (regulator of G protein signaling 9): (Intact tissue, Antibody, Electron Microscopy) PMID 18094251
- EXOC3 (exocyst complex component 3): (Intact tissue, Antibody, Electron Microscopy) PMID 12763070
- GNB5 (G protein subunit beta 5): (Intact tissue, Antibody, Electron Microscopy) PMID 21766168; (Intact tissue, Antibody, Electron Microscopy) PMID 23804514
- KCTD12 (potassium channel tetramerization domain containing 12): (Intact tissue, Antibody, Electron Microscopy) PMID 33913808; (Intact tissue, Antibody, Electron Microscopy) PMID 20400944

Further genes annotated to more specific terms (146):
ABCC8, ADAM23, ADCY8, ADGRL1, ADORA1, ADORA2A, ADRA1A, ANO1, ANO2, APH1A, ATP1A3, ATP2B3, C1QA, C1QB, C1QC, CACNA1B, CACNA1C, CACNA1E, CADM1, CADM3, CASR, CDH2, CDH9, CHRM1, CHRM2,
CHRM3, CHRM4, CHRNA4, CHRNA6, CHRNA7, CHRNB2, CNR1, CNTN1, CNTN5, CNTN6, CNTNAP2, CNTNAP4, CTNNA2, CXADR, CYTH1, DRD1, DRD2, DRD4, DRD5, EFNB1, EFNB2, EFNB3, EPHA4, EPHB2, ERBB2,
ERBB4, FLRT2, FXYD6, GABBR1, GABBR2, GABRA5, GABRR1, GLRA1, GLRA3, GPC4, GPER1, GPR151, GRIA1, GRIA2, GRIA3, GRIK1, GRIK3, GRIK4, GRIK5, GRIN1, GRIN2A, GRIN2B, GRIN2D, GRM2, GRM3,
GRM7, HTR1A, HTR1B, HTR2A, HTR3A, HTR7, IGSF8, KCNA1, KCNA2, KCNA3, KCNA4, KCNC1, KCNC2, KCNC3, KCNC4, KCNH1, KCNJ11, KCNJ3, KCNJ6, KCNJ9, KCNQ5, L1CAM, LPAR1, LSAMP, MARCKS,
MARCKSL1, NCAM1, NCSTN, NGFR, NPY1R, NRXN1, OPRD1, OPRK1, OPRM1, P2RX3, PCDH17, PODXL, PSEN1, PSEN2, PSENEN, PTPRD, PTPRS, RAC1, RGS7BP, SCN10A, SCN11A, SCN1A, SCN2A, SDC2, SLC1A2,
SLC1A6, SLC1A7, SLC22A2, SLC4A8, SLC6A1, SLC6A11, SLC6A2, SLC6A3, SLC6A4, SLC6A5, SLC6A7, SLC6A9, SNAP25, STX1A, STXBP1, STXBP5, SYT7, TRPC1, VAPA, VAPB, WLS

Identifier: GO:0042734
Parent terms: under presynapse
Child terms with annotated genes: anchored component of presynaptic membrane (10); extrinsic component of presynaptic membrane (8); integral component of presynaptic membrane (130)
